Organism: Homo sapiens
Source: GeneSigDB
Tissue: Ovarian
Study organism: Human
Platform: affy_HuGeneFL
Source paper: PMID 15940270, Table21

Genes (42):
ARF4, B2M, CCNE1, CD9, CFI, CKS1B, COPS5, COX6A1, CSE1L, CSNK2B, CSTB, CTNNA1, CYCS, DCN, DDX5, EFCAB13, FH, GNAS, GPI, LDHA, MAL, MAP2K1, NDUFS1, NDUFV2, NUP153,
PARP1, PRKCI, PRSS8, PSMA3, PTGS1, RBP1, SLC35B1, SPINT2, SPP1, SRSF9, TARS1, TM4SF1, TNFSF10, TUBB, YBX1, YWHAZ, ZNF146

Signature: Ovarian_Ouellet05_53genes
Table 2. Tumor tissues analysis common genes compared to previously reported result for EOC a Quantification technique refers to the technique used by other groups to assess the expression of the candidate gene +=overexpressed in TOVs; -=underexpressed in TOVs; MA=microarray analysis; WB=Western blot; SB=Southern blot; NB=Northern blot; IS=in situ hybridization; PCR=polymerase chain reaction; Q-RT?PCR and SQ-RT?PCR=quantitative (Q) and semiquantitative (SQ) reverse transcriptase PCR; SAGE=serial analysis of gene expression; As=antisense oligonucleotide; FISH=fluorescence in situ hybridization; IHC=immunohistochemistry; SSH=suppression subtractive hybridization
